Gene set: PMC7112453 F1
Species: Homo sapiens
Database: Enrichr library PFOCR Pathways 2023
Study: PMC7112453
Set type: genes read from a pathway figure of a published paper
Resource: https://pfocr.wikipathways.org/

Genes (9):
- CD38 (CD38 molecule)
- NADK (NAD kinase)
- NAMPT (nicotinamide phosphoribosyltransferase)
- NAPRT (nicotinate phosphoribosyltransferase)
- NMNAT1 (nicotinamide nucleotide adenylyltransferase 1)
- NMNAT2 (nicotinamide nucleotide adenylyltransferase 2)
- NMNAT3 (nicotinamide nucleotide adenylyltransferase 3)
- NRK (Nik related kinase)
- QPRT (quinolinate phosphoribosyltransferase)
